PMC9338292-41467 2022 32098 MOESM13 ESM.xlsx-FigS5i-Nascent 3Hr Down
Homo sapiens, Enrichr library Rummagene signatures

Study: PMC9338292
Set type: gene sets mined from supplementary tables of open-access papers
Resource: https://rummagene.com/

Labelled down (707):
DNAJC24 SLC25A13 TMEM67 ALAD MACROH2A2 FAM86B2 SHQ1 WDR76 BCOR KIF15 CCP110 KIF20A SUPT16H SLC23A2 ZNF780B MGA BDH1 TNRC6A STIMATE B4GALT6 UGGT2 ASB13 NUDT9 FASTKD1 ZKSCAN4
ZNF585B STEAP2 ZNF718 TTC39C H2BC11 SLC16A14 RAD51C EXTL2 CCDC14 HSD17B1 DPY19L1 TMCO4 ZNF558 ZNF267 RBM43 KDM4E PPARGC1B RAD54B KDM4F ADAT2 FIGN PLD6 TFDP1 SLF1 ARHGAP19
WDR81 CCDC66 HEATR1 NCOA2 RAD18 DHX57 MANEA HOXC10 CEP85 KIAA1549 H2BC13 RASSF10 CEP83 WDR62 POLR1E TRAPPC2L TRMT2B CALHM2 S1PR5 ZFP69 DNAL1 WDCP PBX3 STAMBPL1 TIGD2
SAMD3 ZNF790 UTP15 RAB11FIP2 KDM4D ZNF91 SLC26A6 ZNF775 ZFP14 GNPDA2 TMEM106B RCL1 CHD9 RCOR3 PHF14 ZNF347 DHX33 MEX3A ZNF583 TASOR2 MCM6 TRIM68 CCDC68 ZFAND4 PCGF6
DHX37 SLC36A1 L2HGDH DSCC1 SEMA6D XXYLT1 ENC1 PHLDB1 MRPS11 LARS2 MTA3 DZIP1 ZNF585A URB1 VILL HLTF MAK16 MICU3 H3C2 E2F2 ATAD5 CEP55 IFT38 SPAG17 MMS22L
SLC25A12 BCL9 CIPC ZNF507 RFXAP DLGAP5 ZNF566 NDUFAF1 VPS33A MRTFB ZNF107 FAABTP PDCD11 DHFR BARD1 SAMD9L IFI44 NISCH IFIT3 ZNF329 ZNF117 HJURP TFAP4 TRIB2 LYSMD1
NEIL3 GLE1 OAS2 ANKRD34A MRPL30 BBS12 ALDH1B1 GON7 COMMD9 NOPCHAP1 IFIT1B CCDC142 FGFR2 NSUN3 IFIT1 RBM26 ZNF260 POLR1B FAM217B IPO8 FAXC TOMM40L INSR STAT1 SLITRK6
BCDIN3D ARHGAP31 CSTF2T WDR35 MOB1B CEP162 IFT22 CCDC71L CEP70 TTC5 HPS3 JAG2 SLX4 ZNF354C ZNF287 UTP14C NDUFAF4 ZNF709 PDIK1L DCPS DYNC2H1 ZNF382 POLR1G SLC35D1 APLN
ING5 SLC46A1 NKIRAS1 BUB1B CEP78 ZYG11A UCN2 DLX1 CISH ZNF274 YTHDC2 H2AC20 ZNF880 LRRC45 ZMYM1 MX2 HTR7 KNOP1 TOP2A ZFP36L2 FAM53B EFCAB7 ABCE1 RUMY4 AP4B1
ARL6 CDT1 IRAK1BP1 ZKSCAN7 GINS1 RHBDD3 NDC1 GPAM H2AC4 RPA2 CCDC8 FAM135A GSTM4 GEMIN5 TARBP1 EFNA5 ZNF597 ANKS6 CBX6 RNASEL ZNF266 MCM10 PRDM15 NAPEPLD TMEM138
CASD1 AGPAT5 ZNF551 INTS9 ZFP37 ZSCAN20 MINPP1 LAMB1 FAM50B CPNE8 GK5 HFE MBLAC2 PCDHAC2 PRIM1 URB2 SLFN11 DTX3L POLE2 DDIAS WDR12 ZFP30 ZNF484 B3GALT9 GPR63
POLA2 PANK1 PA2G4 SFXN4 ZNF346 RSKR CD1D ORC2 FZD3 ZNF280B TCEANC2 PLEKHH3 TRERF1 TXNIP BLM PRR13 TFDP3 PUS1 H2AC8 EVA1C ZFP82 SLC19A1 H2BC5 ZNF557 C2CD5
THEM6 IQCC AGGF1 TMEM218 GPC4 LRIG3 SASS6 HOXA10 VAV2 ANKAR SARM1 TMEM98 ATP7A PASK GINS2 MLYCD EPB41L4B PPAT SAMD1 RUMY2 FANCM ACP6 SLC16A7 UNC119B CCDC134
EIF2AK2 TRMT13 RAVER2 ZNF878 CCDC77 PIP4K2B ARHGEF26 SH3PXD2A ZNF280D KIF27 GRHL2 ARHGAP11A NAA25 ZNF239 WDR5 KICS2 VPS9D1 ZNF606 ZNF490 CCNF TMEM97 ZNF732 POLR3K ZNRF3 PSTPIP2
ZNF284 ACADSB HOXA7 CPSF3 ANAPC4 RRS1 TACO1 SLC4A7 DMXL2 HMGN3 ZNF99 DENND2B MAP9 TAF1C COG2 DHODH LMNB1 AURKA XAF1 SYNJ1 DMRTA1 ANKEF1 SEPHS1 ORC1 HOXC11
WDR91 ANKRD42 ZNF446 FKTN ZBTB24 ZNF729 FAM169A ELMOD2 ALKBH4 RIGI JKAMP DPY19L4 ACER3 L3HYPDH DKC1 ITPRIPL1 PEX6 ESPL1 CHD7 DNMT3A HELZ2 SACK1D ZNF780A NCAPD3 ERCC8
ZNF2 MAP10 SLC5A6 IFI44L WNT7A PTPDC1 HASPIN ZNF562 PYGO1 ZNF600 PER3 ZNF696 RAI1 GFM1 PFAS POLQ PRMT7 PLK1 INIP KLHL42 ZNF852 TCFL5 MAST3 COL7A1 BRI3BP
BMP4 CEP97 IRF2BPL RPUSD2 ZBTB40 LRRC39 ERCC4 PARS2 NDC80 HOXC13 TSEN54 FAM86B1 USP13 G2E3 NAAA GNAL L3MBTL3 COQ3 ZFP3 KBTBD7 CASP8AP2 PAK1IP1 DNA2 ZNF48 SAXO6
DENND1B FAM111A PTGR2 FASTKD3 ACBD5 KIF18B E2F8 ZNF493 ANKDD1A POGLUT2 NOP2 C2CD3 KHDC1L SFXN5 ZNF174 SLC25A38 NSD1 ACSM3 SOCS7 ZNF462 TROAP CCNA2 SALL2 CERK TBC1D32
TUB ETV1 QSOX2 NUDT12 ZNF208 BEND3 ZNF160 ARL4C CDH11 KAT2A ZNF595 CDC7 ZNF569 RAD51D ELOVL6 AMER1 ZNF605 TFAP2B ZNF561 ZFHX4 PCLAF POLR1A ZNF716 SS18L1 MARS2
SLC29A2 ZMYM3 UTP14A TOPBP1 JAM3 PWWP3A TASOR PIGM PLS1 ZNF420 CDIN1 RASL11B MECOM WASF3 ACTR5 RGS14 SIMC1 KIAA0825 KHDC1 MYO5C ZNF665 DUS2 C1QTNF6 PRAG1 NCOA1
PSRC1 CCDC51 NAALADL1 WDR4 KIF18A FAT2 GDPGP1 B4GAT1 H3C13 ZKSCAN3 SLFN13 HECTD2 PNPT1 RUMY3 NAV1 JADE2 LRP4 MEGF8 SPDL1 H3C14 TMEM201 SLC25A15 C2CD2 ORC5 TRIM38
SLC39A8 THBS2 OAS1 DBF4 MLLT10 SGSH CTPS2 INTU ANKRD26 DPF1 HMGA2 EEIG2 WIPF3 LMBRD2 FANCA DNAJA3 REXO4 PLCL2 DCLRE1A DHFR2 FHOD1 EEF2KMT PRDM11 CDCA7 ZFTA
MYPOP WDR3 SKA3 BORA MOK L3MBTL2 EDNRA ENTR1 ASB8 FLAD1 CHST10 CAVIN2 PTHLH P2RY2 LANCL3 TBC1D31 SCML2 CGAS GEMIN6 PARPBP ATG16L1 SMAP2 CSMD3 NR6A1 RSAD1
LRP8 ITGA4 RFC5 ZNF90 DFFA ALDH3A2 POC5 SHPRH MX1 TELO2 ZNF728 ELAVL2 OTX1 ZNF431 PLXNA2 ZIK1 ZSWIM9 FZD2 FAM171B PARP9 SENP7 NOP56 TLR6 SLC18B1 TNPO2
SHROOM2 COA7 NFYB ULK2 LTV1 NKX1-2 ZNF221 CDCA8 ZNF45 ZMAT3 PUS7L MTCL2 ARHGAP18 DDX31 CPLANE1 EXOG RIN1 RARA ZNF836 TMTC4 STIM1 CEP41 ALKBH8 TMEM144 NSL1
HOXA9 CMPK2 CBX2 ZNF268 DIS3L NOL10 DOLK TICRR PRKACB CHRNB2 NUDT16 PBK MRRF VANGL1 BPNT1 CCNE2 DYNC2LI1 SLC25A40 NOL6 B3GALNT1 ITPKB ZNF726 HOXD8 ZNF670 ZNF235
MBOAT1 EXOSC4 DFFB ZNF708 NRP1 H3C15 CCND1 FECH MDN1 DEPDC1 NOG HARS2 TEDC2 SGO2 ZNF841 SLC35B4 CCNB1 ZNF618 ZC3H8 EXO1 TTC13 WDR53 UBE2T ZNF429 EPN3
SCAP ATM SETDB1 ERI2 MCM3 RUMY1 ZNF365
